# Malignant Mesothelioma of Peritoneum

Organism: Homo sapiens
Source: DisGeNET, all sources
Class: Neoplastic Process

Score 0.1 to 0.3 (3):
BAP1 LATS1 LATS2

Score below 0.1, mostly text-mined (62):
- EGFR (epidermal growth factor receptor)
- PAX8 (paired box 8)
- ALK (ALK receptor tyrosine kinase)
- TWIST1 (twist family bHLH transcription factor 1)
- CD274 (CD274 molecule)
- CALB2 (calbindin 2)
- CDKN2A (cyclin dependent kinase inhibitor 2A)
- CEACAM5 (CEA cell adhesion molecule 5)
- MET (MET proto-oncogene, receptor tyrosine kinase)
- PTEN (phosphatase and tensin homolog)
- WT1 (WT1 transcription factor)
- IMP3 (IMP U3 small nucleolar ribonucleoprotein 3)
- ALB (albumin)
- BIRC2 (baculoviral IAP repeat containing 2)
- ATM (ATM serine/threonine kinase)
- CDH11 (cadherin 11)
- CEACAM3 (CEA cell adhesion molecule 3)
- CEACAM7 (CEA cell adhesion molecule 7)
- CLDN4 (claudin 4)
- DES (desmin)
- ECM1 (extracellular matrix protein 1)
- EGF (epidermal growth factor)
- EPHB2 (EPH receptor B2)
- ESR1 (estrogen receptor 1)
- ESR2 (estrogen receptor 2)
- EZH2 (enhancer of zeste 2 polycomb repressive complex 2 subunit)
- FLI1 (Fli-1 proto-oncogene, ETS transcription factor)
- FLII (FLII actin remodeling protein)
- FUT4 (fucosyltransferase 4)
- GNA11 (G protein subunit alpha 11)
- HAS1 (hyaluronan synthase 1)
- JAK3 (Janus kinase 3)
- KDR (kinase insert domain receptor)
- MT1E (metallothionein 1E)
- MT-CO2 (mitochondrially encoded cytochrome c oxidase II)
- NF2 (NF2, moesin-ezrin-radixin like (MERLIN) tumor suppressor)
- PGR (progesterone receptor)
- PIK3CA (phosphatidylinositol-4,5-bisphosphate 3-kinase catalytic subunit alpha)
- MAPK1 (mitogen-activated protein kinase 1)
- MAPK13 (mitogen-activated protein kinase 13)
- PSG2 (pregnancy specific beta-1-glycoprotein 2)
- PTGS2 (prostaglandin-endoperoxide synthase 2)
- RPE65 (retinoid isomerohydrolase RPE65)
- SDC1 (syndecan 1)
- CXCL12 (C-X-C motif chemokine ligand 12)
- SPP1 (secreted phosphoprotein 1)
- TLR3 (toll like receptor 3)
- TP53 (tumor protein p53)
- UVRAG (UV radiation resistance associated)
- VTN (vitronectin)
- RAB7A (RAB7A, member RAS oncogene family)
- TP63 (tumor protein p63)
- CKAP4 (cytoskeleton associated protein 4)
- SMUG1 (single-strand-selective monofunctional uracil-DNA glycosylase 1)
- CLDN15 (claudin 15)
- KRT20 (keratin 20)
- KAZALD1 (Kazal type serine peptidase inhibitor domain 1)
- CDC50B (cell division cycle 50 P4-ATPase accessory subunit B)
- RAB7B (RAB7B, member RAS oncogene family)
- LIAT1 (ligand of ATE1)
- MIR34A (microRNA 34a)
- MTCO2P12 (MT-CO2 pseudogene 12)

UMLS: C0346109
